# palmitoyltransferase activity

Organism: Homo sapiens
Source: Harmonizome dataset GO Molecular Function Annotations 2015
Set type: molecular function

Catalysis of the transfer of a palmitoyl (CH3-[CH2]14-CO-) group to an acceptor molecule. (Gene Ontology, GO_0016409)

Genes (35):
- YKT6 (YKT6 vesicular SNARE protein)
- SPTSSB (serine palmitoyltransferase small subunit B)
- CPT1B (carnitine palmitoyltransferase 1B)
- ZDHHC11B (zDHHC palmitoyltransferase 11B (putative))
- ZDHHC14 (zDHHC palmitoyltransferase 14)
- ZDHHC9 (zDHHC palmitoyltransferase 9)
- SPTLC2 (serine palmitoyltransferase long chain base subunit 2)
- ZDHHC11 (zDHHC palmitoyltransferase 11)
- ZDHHC22 (zDHHC palmitoyltransferase 22)
- SPTLC3 (serine palmitoyltransferase long chain base subunit 3)
- ZDHHC16 (zDHHC palmitoyltransferase 16)
- CPT1A (carnitine palmitoyltransferase 1A)
- CPT1C (carnitine palmitoyltransferase 1C)
- ZDHHC3 (zDHHC palmitoyltransferase 3)
- ZDHHC4 (zDHHC palmitoyltransferase 4)
- ZDHHC23 (zDHHC palmitoyltransferase 23)
- CPT2 (carnitine palmitoyltransferase 2)
- ZDHHC12 (zDHHC palmitoyltransferase 12)
- ZDHHC18 (zDHHC palmitoyltransferase 18)
- ZDHHC21 (zDHHC palmitoyltransferase 21)
- ZDHHC5 (zDHHC palmitoyltransferase 5)
- ZDHHC17 (zDHHC palmitoyltransferase 17)
- ZDHHC19 (zDHHC palmitoyltransferase 19)
- ZDHHC1 (zDHHC palmitoyltransferase 1)
- HHAT (hedgehog acyltransferase)
- SPTSSA (serine palmitoyltransferase small subunit A)
- ZDHHC2 (zDHHC palmitoyltransferase 2)
- ZDHHC15 (zDHHC palmitoyltransferase 15)
- ZDHHC13 (zDHHC palmitoyltransferase 13)
- SPTLC1 (serine palmitoyltransferase long chain base subunit 1)
- ZDHHC7 (zDHHC palmitoyltransferase 7)
- ZDHHC24 (zDHHC palmitoyltransferase 24)
- ZDHHC6 (zDHHC palmitoyltransferase 6)
- ZDHHC20 (zDHHC palmitoyltransferase 20)
- ZDHHC8 (zDHHC palmitoyltransferase 8)

Link: http://amigo.geneontology.org/amigo/term/GO:0016409
